Organism: Homo sapiens
Source: Enrichr library UK Biobank GWAS v1
Set type: genes mapped to variants associated with a trait
Resource: https://www.ukbiobank.ac.uk/tag/gwas/

Genes (163):
FTCD, STOX2, ADAMTS7, TENT5A, PI15, IFT54, PKD1L1, IGF2BP3, MASP2, STIL, NCOA7, TLL1, MAFB, THSD4, BBS9, RSPO2, FGF9, ZBTB46, GINM1, SLC44A4, BICC1, USP1, SEPTIN9, BCL7A, COL5A1,
COBL, TMEM43, INS-IGF2, LMX1B, UBE2V2, WNT10A, ADAMTS3, SMG6, L3MBTL3, GLIS1, ASAP1, RUNX2, NUCB2, MFRP, NT5DC1, PCBP3, ADAMTS2, PBX1, OFCC1, ROR1, MSX1, EDEM2, HMCN1, THADA, PIEZO2,
PEX2, USP24, COL8A1, MAN2A1, INSR, FBN2, ATP6AP1L, IGFBP5, ZNRF3, CCND2, LTBP3, MPDZ, HMGA2, LINC02898, INTS11, ADAMTS19, NOG, PPP2R3A, HLA-B, PTBP1, RFPL4B, KDM4B, ADAMTS9, ADAMTSL4, LCORL,
COL6A1, ADAMTS8, GHSR, BABAM2, MLPH, KAZALD1, FSTL1, SERPINE3, FLI1, MXI1, WNT4, SORL1, SEMA6D, ZNF488, COL6A2, NHSL1, ATP11B, TCF7L1, SLC1A7, PLAG1, PKIA, ADAMTS20, GLI3, IGF2BP1, SAMD9,
RSPO1, COL4A3, EXOC3L2, PRSS56, VWCE, RBP3, PJA2, ODF2L, THBS4, MANBA, COL8A2, NYAP2, TMEM119, STAG1, CCDC88C, FN1, HSPG2, HDAC11, STON2, WNT7B, ADAMTS16, AKAP13, RP1L1, DCN, FNDC3B,
ERG, PNPT1, ASTN2, PCSK5, BMP7, TNP1, PKHD1, ZNF469, ARID5B, FRAT2, FGFR3, ALX4, KIF6, TTC28, STC2, GALNT6, RNLS, CABLES1, CWC27, SERPINA1, STIMATE-MUSTN1, POU2AF2, HERC1, SOX2, SLC37A3,
PDGFRA, VAT1L, DDR1, CNTROB, EDEM3, GLIS3, STXBP6, CRYAA, PRL, ADAMTS18, IGF1, MICALL1, ANGPTL7

Set: Right 6mm strong meridian 5133 raw
